NACC2 (NACC family member 2)
Homo sapiens, ChEA3 tissue library, fibroblast

Content: genes co-expressed with the factor in samples of this tissue

Co-expressed genes (300):
OLAH, TCEAL3, SPATS2, DYNLL1P7, CELP, RP11-367G18.2, RPL21P66, USP48, RGS22, RP11-648O15.1, CAPNS1, HVCN1, CTD-3214H19.12, IPO7P2, RPL21P119, BTBD10P1, IZUMO2, RP11-23E10.4, CTD-2550O8.5, GRIK4, PPEF1, HNRNPA3P4, RPS15AP11, CFAP184, RPL21P67,
ARHGEF15, EIF2AK2, ZNF219, RP11-203F10.6, FAM153CP, ANKRD11, RPL21P131, THAP3, SEC31B, RPL21P126, NUCKS1P1, AC073065.3, CTC-539A10.7, SREK1IP1, PTGR2, RP11-390M11.1, SLC25A30, RCL1, FADS6, IZUMO1, LRWD1, RPL15P3, RP11-82H13.2, FUBP3, SPIN2A,
HACE1, MSI2, LRRD1, RP11-69M1.4, PROX2, SMARCE1P2, RWDD4P1, C12orf43, NUFIP1P1, RPS23P8, KCNJ16, IRAK1BP1, RPL21P42, RPL21P104, GAPDHP47, EXD1, RP4-654H19.2, RPL37P2, MTND4P6, RP11-288G3.3, ATF4P3, CCDC163, CTC-454I21.3, SPTB, DNAJC1,
MBOAT2, RP11-613F7.1, CARNS1, RP13-585F24.1, CTC-425K20.1, PLEKHH2, GNAI3, RBM20, AKT2, AGBL1, NACAD, KAT6A, CRIP2, MMP24OS, ZMYND8, ATMIN, SAMD10, RP3-522P13.1, DDX41, RFX4, ADIPOQ, RPS7P14, KCNV1, PBX1, RP11-112N23.1,
CEP170P1, ZNF350, CCDC144CP, DAND5, HSPD1P2, ARPC3P1, CTD-2090I13.3, ACTBP6, CIITA, KRTAP5-4, TVP23A, KANK3, DNAJB7, AC005154.7, USP9YP3, GGT7, RP3-455J7.3, ABCD1, FRMD8, SIGLEC14, NPY6RP, RP11-84O12.2, GPR160, ZDHHC14, PI4KAP1,
LYRM2, LHCGR, RP11-492M23.2, TMCC1, ZNF684, KATNAL1, ZDHHC24, MYO3B, KCNJ5, ANKUB1, PAFAH1B3, SYK, KCNE3, POLR2I, CHRNB4, ARID1B, C5AR2, SLC4A8, GLB1L3, PI4K2A, IL12RB1, TIMM23B, IQCE, OGFOD3, CLIC4P1,
CTD-2319I12.10, CFAP68, EIF2S2P5, RP11-461G12.2, SHROOM2, CAMK2N1, SMIM12, STING1, RAB29, ZSCAN18, INAVA, SCIMP, SCN11A, AC013399.3, RP11-848P1.9, PPP3CB, SARDH, HOOK2, RPL32P3, SELENBP1, HSPD1P1, RP3-406A7.3, BSND, LRP2, ZNF616,
RP4-583P15.15, PPM1F, SCARF1, LDHBP1, RP11-819M15.2, MEX3B, PLK3, RPL7P13, ACBD7, PDLIM4, PXDN, PIP5K1C, DDB2, SDHC, TUBB2BP1, RAB7B, DPH1, SIGLEC15, SUN3, FAM74A4, ZNF490, CCDC180, SLC22A9, RNF157, SUCLG1,
MTND4P30, GAS7, NDUFB4P11, AC105339.1, TCEAL6, ISG20L2, AC009302.2, LHFPL5, FMC1, DERA, KCTD20, RP11-176H8.1, CAPN5, EIF1AX, TARM1, UTP23, RORB, BAIAP2L1, AC004953.1, RTN4, EXPH5, IFT172, ATP5MF, CFHR1, PGA3,
CHRNE, P2RX3, ZKSCAN1, UBXN11, SSH2, HOGA1, NINL, PYGO1, GNLY, LRRC36, TBCEL, PRKAA2, DNAJC19P9, UEVLD, FOXO3, SUPT6H, GPR82, RXRA, CREB3L1, MARCHF9, PRRT3, COL9A1, AC000095.12, ACTMAP, DNAJC5,
RPL30P11, RP11-26H16.1, KCTD2, TICAM1, KCNRG, LPIN2, ZEB1, SEZ6L2, TBL1X, GPR173, RP11-2I17.1, PRRG1, MSANTD1, FHIT, KIAA0513, FRRS1, RP11-737O24.3, SDK2, PROM2, SPN, NMUR1, ARHGAP1, COX7C, TM4SF19, DTWD2,
TUBBP1, CDHR3, GSTM1, VHL, ZNF275, AMOTL2, ST8SIA4, TAF6, C2CD2L, HOXB5, RP11-507E23.1, TASOR, ELP2, MYL12A, TATDN3, NDUFAF8, RP11-15J10.8, WDR5, GPR75-ASB3, IPO5P1, UTP3, MRPL47, LRRC8E, LIMS2, RP11-248J23.5
